Organism: Saccharomyces cerevisiae S288C
Source: Gene Ontology annotations
Aspect: molecular function
Evidence codes: IDA direct assay; IEA electronic annotation; TAS traceable author statement

Genes annotated directly (1):
- TRM44 (tRNA (uracil) methyltransferase): enables, IDA PMID:18025252; TAS; IEA

GO term: tRNA(Ser) (uridine(44)-2'-O-ribose)-methyltransferase activity
Catalysis of the reaction: Catalysis of the reaction: S-adenosyl-L-methionine + uridine44 in tRNASer = 2'-O-methyluridine44 in tRNASer + H+ + S-adenosyl-L-homocysteine.
Identifier: GO:0141101
Synonyms: tRNA(Ser) (uracil(44)-2'-O-)-methyltransferase activity; tRNA(Ser) (uridine(44)-2'-O-)-methyltransferase activity
Parent terms: is a tRNA (uridine) methyltransferase activity
